Disease: Carcinoma, Cribriform
Species: Homo sapiens
Database: DisGeNET, all sources
UMLS: C0205643
Class: Neoplastic Process

Score 0.3 or more (116):
- TP53 (tumor protein p53)
- ABL1 (ABL proto-oncogene 1, non-receptor tyrosine kinase)
- ALOX5 (arachidonate 5-lipoxygenase)
- ALOX12B (arachidonate 12-lipoxygenase, 12R type)
- APC (APC regulator of Wnt signaling pathway)
- BIRC5 (baculoviral IAP repeat containing 5)
- APOA1 (apolipoprotein A1)
- APOE (apolipoprotein E)
- AZGP1 (alpha-2-glycoprotein 1, zinc-binding)
- CCND1 (cyclin D1)
- BCL2 (BCL2 apoptosis regulator)
- CEACAM1 (CEA cell adhesion molecule 1)
- CA1 (carbonic anhydrase 1)
- CA2 (carbonic anhydrase 2)
- DDR1 (discoidin domain receptor tyrosine kinase 1)
- CASP8 (caspase 8)
- RUNX3 (RUNX family transcription factor 3)
- CDKN1C (cyclin dependent kinase inhibitor 1C)
- CDKN2A (cyclin dependent kinase inhibitor 2A)
- CKB (creatine kinase B)
- CCN2 (cellular communication network factor 2)
- CTNNB1 (catenin beta 1)
- CYP2A6 (cytochrome P450 family 2 subfamily A member 6)
- CYP2E1 (cytochrome P450 family 2 subfamily E member 1)
- CYP19A1 (cytochrome P450 family 19 subfamily A member 1)
- CYP26A1 (cytochrome P450 family 26 subfamily A member 1)
- DAPK1 (death associated protein kinase 1)
- ACE (angiotensin I converting enzyme)
- DNMT1 (DNA methyltransferase 1)
- EEF2 (eukaryotic translation elongation factor 2)
- EGF (epidermal growth factor)
- EGFR (epidermal growth factor receptor)
- ENO1 (enolase 1)
- ERBB2 (erb-b2 receptor tyrosine kinase 2)
- ESR1 (estrogen receptor 1)
- ESR2 (estrogen receptor 2)
- EFEMP1 (EGF-like fibulin extracellular matrix protein 1)
- FGF9 (fibroblast growth factor 9)
- MTOR (mechanistic target of rapamycin kinase)
- GAST (gastrin)
- GAGE1 (G antigen 1)
- GPX3 (glutathione peroxidase 3)
- GRB7 (growth factor receptor bound protein 7)
- HOXA10 (homeobox A10)
- HSPA8 (heat shock protein family A (Hsp70) member 8)
- HSPD1 (heat shock protein family D (Hsp60) member 1)
- ID3 (inhibitor of DNA binding 3)
- IFNA1 (interferon alpha 1)
- IL1B (interleukin 1 beta)
- CXCL8 (C-X-C motif chemokine ligand 8)
- KCNQ1 (potassium voltage-gated channel subfamily Q member 1)
- KDR (kinase insert domain receptor)
- KRAS (KRas proto-oncogene, GTPase)
- KRT8 (keratin 8)
- MET (MET proto-oncogene, receptor tyrosine kinase)
- MKI67 (marker of proliferation Ki-67)
- KMT2A (lysine methyltransferase 2A)
- MMP14 (matrix metallopeptidase 14)
- MPP1 (MAGUK p55 scaffold protein 1)
- MUC2 (mucin 2, oligomeric mucus/gel-forming)
- MYC (MYC proto-oncogene, bHLH transcription factor)
- NFKB1 (nuclear factor kappa B subunit 1)
- NOS3 (nitric oxide synthase 3)
- NPPA (natriuretic peptide A)
- OGG1 (8-oxoguanine DNA glycosylase)
- PAWR (pro-apoptotic WT1 regulator)
- PCNA (proliferating cell nuclear antigen)
- PGAM1 (phosphoglycerate mutase 1)
- PGR (progesterone receptor)
- PHB1 (prohibitin 1)
- SERPINA1 (serpin family A member 1)
- PIK3CA (phosphatidylinositol-4,5-bisphosphate 3-kinase catalytic subunit alpha)
- PLAU (plasminogen activator, urokinase)
- PPARG (peroxisome proliferator activated receptor gamma)
- PRKD1 (protein kinase D1)
- PRL (prolactin)
- PTEN (phosphatase and tensin homolog)
- PTGER1 (prostaglandin E receptor 1)
- PTGS2 (prostaglandin-endoperoxide synthase 2)
- PTPN11 (protein tyrosine phosphatase non-receptor type 11)
- RARB (retinoic acid receptor beta)
- ROBO1 (roundabout guidance receptor 1)
- SMARCC1 (SWI/SNF related BAF chromatin remodeling complex subunit C1)
- SOD2 (superoxide dismutase 2)
- SPP1 (secreted phosphoprotein 1)
- STAT3 (signal transducer and activator of transcription 3)
- STAT5A (signal transducer and activator of transcription 5A)
- STK11 (serine/threonine kinase 11)
- SYCP1 (synaptonemal complex protein 1)
- TCF7L2 (transcription factor 7 like 2)
- TGFB1 (transforming growth factor beta 1)
- TNF (tumor necrosis factor)
- TPM3 (tropomyosin 3)
- TYRP1 (tyrosinase related protein 1)
- UGT2B17 (UDP glucuronosyltransferase family 2 member B17)
- VEGFA (vascular endothelial growth factor A)
- NCOA3 (nuclear receptor coactivator 3)
- ARID1A (AT-rich interaction domain 1A)
- TP63 (tumor protein p63)
- TNFRSF10A (TNF receptor superfamily member 10a)
- NR1I2 (nuclear receptor subfamily 1 group I member 2)
- SELENBP1 (selenium binding protein 1)
- CYP7B1 (cytochrome P450 family 7 subfamily B member 1)
- MSLN (mesothelin)
- RAMP2 (receptor activity modifying protein 2)
- RASSF1 (Ras association domain family member 1)
- PYCARD (PYD and CARD domain containing)
- PLCE1 (phospholipase C epsilon 1)
- GMPR2 (guanosine monophosphate reductase 2)
- GHRL (ghrelin and obestatin prepropeptide)
- KRT20 (keratin 20)
- GKN1 (gastrokine 1)
- KMT2C (lysine methyltransferase 2C)
- HRH4 (histamine receptor H4)
- FAT4 (FAT atypical cadherin 4)
- VTI1A (vesicle transport through interaction with t-SNAREs 1A)

Score below 0.1, mostly text-mined (1):
GATA3
